cytidine transport
Rattus norvegicus, Gene Ontology annotations

The directed movement of cytidine, cytosine riboside, into, out of or within a cell, or between cells, by means of some agent such as a transporter or pore.

Identifier: GO:0015861
Parent terms: is a pyrimidine nucleoside transport
Aspect: biological process
Evidence codes: IBA biological aspect of ancestor; IEA electronic annotation; ISO sequence orthology; ISS sequence or structural similarity

Genes annotated directly (4):
- Slc28a1 (solute carrier family 28 member 1): involved in, ISS; IBA; ISO
- Slc29a1 (solute carrier family 29 member 1): involved in, ISS; IEA; ISO
- Slc29a2 (solute carrier family 29 member 2): involved in, ISS; ISO
- Slc29a3 (solute carrier family 29 member 3): involved in, ISS; ISO
